GO term: bile acid metabolic process
Species: Sus scrofa
Database: Gene Ontology annotations
Description: The chemical reactions and pathways involving bile acids, a group of steroid carboxylic acids occurring in bile, where they are present as the sodium salts of their amides with glycine or taurine.
Identifier: GO:0008206
Synonyms: bile acid metabolism
Parent terms: is a steroid metabolic process; is a monocarboxylic acid metabolic process
Child terms with annotated genes: bile acid conjugation (1); bile acid biosynthetic process (11)
Aspect: biological process
Evidence codes: IBA biological aspect of ancestor; IEA electronic annotation; ISS sequence or structural similarity

Genes annotated directly (6):
- NPC1 (NPC intracellular cholesterol transporter 1): involved in, ISS
- BAAT (bile acid-CoA:amino acid N-acyltransferase): involved in, IBA
- GBA2 (glucosylceramidase beta 2): involved in, IEA
- CYP7A1 (cytochrome P450 family 7 subfamily A member 1): involved in, IEA
- LOC100515185 (acyl-coenzyme A amino acid N-acyltransferase 2): involved in, IBA
- SLC27A5 (solute carrier family 27 member 5): involved in, IBA

Further genes annotated to more specific terms (8):
- ABCD3 (ATP binding cassette subfamily D member 3)
- ACOX2 (acyl-CoA oxidase 2)
- AKR1D1 (aldo-keto reductase family 1 member D1)
- CYP27A1 (cytochrome P450 family 27 subfamily A member 1)
- CYP39A1 (cytochrome P450 family 39 subfamily A member 1)
- CYP7B1 (cytochrome P450 family 7 subfamily B member 1)
- CYP8B1 (cytochrome P450 family 8 subfamily B member 1)
- HSD17B10 (hydroxysteroid 17-beta dehydrogenase 10)
